# GO0008270 zinc ion binding

Organism: Mus musculus
Source: miEAA, miRWalk GO mature

microRNAs (85):
- mmu-let-7a-5p
- mmu-let-7b-5p
- mmu-let-7c-5p
- mmu-let-7e-5p
- mmu-miR-106a-5p
- mmu-mir-10a
- mmu-miR-10a-5p
- mmu-miR-124-3p
- mmu-miR-125a-5p
- mmu-miR-125b-5p
- mmu-miR-128-3p
- mmu-miR-130a-3p
- mmu-mir-132
- mmu-miR-132-3p
- mmu-miR-133a-3p
- mmu-miR-134-5p
- mmu-miR-136-5p
- mmu-mir-137
- mmu-miR-140-5p
- mmu-miR-141-3p
- mmu-miR-145a-5p
- mmu-miR-146a-5p
- mmu-miR-148a-3p
- mmu-miR-149-5p
- mmu-miR-155-5p
- mmu-miR-15a-5p
- mmu-miR-16-5p
- mmu-miR-17-5p
- mmu-miR-181a-5p
- mmu-miR-181b-5p
- mmu-miR-190a-5p
- mmu-miR-192-5p
- mmu-miR-19b-3p
- mmu-miR-1a-3p
- mmu-miR-200a-3p
- mmu-miR-200b-3p
- mmu-miR-200c-3p
- mmu-miR-204-5p
- mmu-miR-206-3p
- mmu-miR-20a-5p
- mmu-miR-20b-5p
- mmu-miR-212-3p
- mmu-miR-215-5p
- mmu-miR-219a-5p
- mmu-miR-21a-5p
- mmu-miR-223-3p
- mmu-miR-23a-3p
- mmu-miR-23b-3p
- mmu-miR-24-3p
- mmu-miR-26a-5p
- mmu-miR-27a-3p
- mmu-miR-27b-3p
- mmu-miR-297a-5p
- mmu-miR-298-5p
- mmu-miR-29a-3p
- mmu-miR-29b-3p
- mmu-miR-29c-3p
- mmu-miR-301a-3p
- mmu-miR-301b-3p
- mmu-miR-30a-5p
- mmu-miR-30b-5p
- mmu-miR-30c-5p
- mmu-miR-30d-5p
- mmu-miR-30e-5p
- mmu-miR-320-3p
- mmu-miR-324-3p
- mmu-miR-340-5p
- mmu-miR-34a-5p
- mmu-miR-34b-5p
- mmu-miR-351-5p
- mmu-miR-362-5p
- mmu-miR-375-3p
- mmu-miR-425-5p
- mmu-miR-429-3p
- mmu-miR-448-3p
- mmu-miR-451a
- mmu-miR-503-5p
- mmu-miR-541-5p
- mmu-miR-709
- mmu-miR-7578
- mmu-miR-758-3p
- mmu-miR-7b-5p
- mmu-miR-9-5p
- mmu-miR-92a-3p
- mmu-miR-93-5p
